MP_LUMBAR_VERTEBRAL_FUSION
Mus musculus, MSigDB 2026.2.Mm, Mammalian Phenotype Ontology

the union of one or more lumbar vertebrae into a single structure

Exact source: MP:0004621

Members (11):
Mesp2, Nrarp, Smarcad1, Ndc1, Slc35a3, Gnai3, Mecom, Dmrt2, Axin1, Psen1, Tacc3
